# GO0060603 mammary gland duct morphogenesis

Organism: Homo sapiens
Source: miEAA, miRWalk GO mature

microRNAs (18):
hsa-miR-22-3p hsa-miR-193b-3p hsa-miR-124-3p hsa-miR-296-5p hsa-miR-186-5p hsa-miR-130b-3p hsa-miR-877-3p hsa-miR-155-5p hsa-miR-148b-3p hsa-miR-19b-3p hsa-miR-766-3p hsa-miR-421 hsa-miR-590-3p hsa-miR-18a-5p hsa-miR-423-3p hsa-miR-1296-5p hsa-miR-93-3p hsa-miR-32-5p
